# ZNF790 (zinc finger protein 790)

Organism: Homo sapiens
Source: ChEA3 tissue library, pancreas
Content: genes co-expressed with the factor in samples of this tissue

Co-expressed genes (300):
ZFP14, IFT38, ZNF14, ZNF490, ZNF583, TIMM10B, ZFP82, LRRD1, ZNF226, RPL31P61, ZC3H6, ZNF567, LIPT1, ZNF345, SIRT5, SUGT1, CD99P1, ZNF529, RSRC2, RP11-449H3.1, CNNM2, SLC25A51, MTFMT, LRRC49, IAH1,
RP11-950K24.2, TRPM6, ZNF283, ZNF563, PPP3R2, ZNF225, ZNF250, AGXT, EXOG, RBM34, RP11-317G22.2, C17orf75, TNP2, PLEKHA3, MTERF4, KCTD9P5, RP11-812I20.2, RP11-452N17.1, HMGN1P2, RP11-33B1.1, MRPL48, SENP7, NSUN3, MCMDC2, TRMT10B,
ETFBKMT, TRNT1, CEP68, HMGB1P45, NDUFAF6, KRABD5, DNAJC19P6, MED28, ZKSCAN7, BBIP1, ZNF234, ZNF660, CTC-398G3.2, NPM1P43, KB-1907C4.2, OR56A4, HMGB3P26, RP1-181J22.1, RP11-39H3.1, HYPK, ZNF382, LEAP2, TRAPPC2, RP11-164N20.2, RRP8,
CTB-60E11.12, AAMDC, CARF, KIF9, GTPBP8, ERVK3-1, CCDC38, RP5-1073F15.1, YAF2, FOXP1, IDNK, C18ORF21, RP11-88H1.1, RP11-397P13.7, CNTD1, SCAI, RP11-444E17.6, KCNJ9, ZNG1B, MTRNR2L13, ZNF616, ARMCX7P, TYW5, RP11-334A14.2, ETF1P2,
ZNF570, ZNF557, PPIG, CNBD2, ZNF829, RP11-328C8.2, LL0XNC01-177E8.2, OR10D3, RP11-392A14.9, SCIMP, NDUFAF5, HCG19P, AP000641.1, PIGBOS1, NIPA2P1, ZNF70P1, OR7E87P, C22orf39, MARK3P3, MTHFD2L, SPIN2A, PUS10, ZC3H8, MTND6P11, AC062022.1,
RTCA, RPS2P41, RPL7P49, RPL7P35, MTND3P17, EIF4A1P8, RP11-722G7.1, RP11-775J23.2, CARINH, RP11-512N21.1, ZNF442, OLA1P1, INO80D, PCDH11Y, TERF1, MTCYBP3, NPM1P30, IHO1, OARD1, KLF8P1, OR8A3P, ZNF830, MITD1, AC110926.4, BTBD9,
RSBN1L, ZNHIT3, RP11-509P12.1, PXK, RP11-332O19.2, CEACAM22P, RP11-553D4.2, SNX22, MPLKIP, TSLIG1, AC008074.1, RPL31P60, COX7BP2, ZNF684, ZRANB3, AK9, CEP63, BORCS5, AP004289.2, RP5-937E21.1, DNM1P24, LLPH, ACYP2, P2RX5-TAX1BP3, LYRM4,
DNAJC24, AC010731.6, OR8B3, GLRX, DTWD1, AMELX, MTCO2P17, ZBTB3, RPAIN, DPPA5P1, HSCB, RP11-473O4.1, HIGD1AP9, MTCO3P17, MORF4L1P1, TIMM8BP1, PRPF38A, CCDC174, RP11-511H9.3, ABCB4, OR5B10P, SLC5A2, AP000860.2, CCDC32, SNAPC5,
DOCK8-AS1, RP11-407N17.2, RPL31P11, RP5-837J1.1, SWSAP1, OR7A3P, NGLY1, LRRC28, RP11-668G10.2, ZNF620, LSM6, GMEB1, AC016772.4, RPS6P23, ATAD3C, NPM1P8, DNAJC19P4, RP1-298M8.1, ZNF527, METTL6, RP11-434C1.5, RP11-811J10.1, EEF1A1P39, ART4, MTATP6P17,
RP11-710E1.1, H2AZP4, BTF3L4, C7orf25, MAP1LC3C, IDI2, TBC1D3H, SPATA1, ZNF264, RSL24D1P2, FAM161B, NKAP, ZNF90, IL18BP, RAD1, RIC3, CRYZL1, FSAF1, MRPS31, ZNF317P1, DNAJC17, TMEM116, KCNJ2, TATDN3, RP11-136F16.2,
COX18, AC013467.1, PSTK, HERC2P5, NUP42, RPS6KA6, RGS17, NMNAT1, FAM153CP, ATG10, PARGP1, ODF1, MTND6P32, RP11-571F15.2, XXBAC-B476C20.11, MTPAP, CMC2, PKD2L2, CFHR1, ETV6, FAM204A, CDC26, SERF1A, RP11-527L4.9, ZNF347,
MTRES1, ZNF383, DET1, RP11-399E6.2, LRTOMT, TGM7, ZC3H12B, RMND1, SSH2, MFSD1P1, ARL2BPP1, SPA17, C1QTNF7, DUSP28, RP11-403E24.1, NUDCD2, TVP23C, POLR2KP2, RP11-566K19.12, CFAP68, ZSWIM7, POLR3GL, RPL21, ZNF555, PRRG3
